Organism: Homo sapiens
Source: Harmonizome dataset GO Biological Process Annotations
Set type: biological process
Association: gene-biological process associations from curated gene annotations
Measurement: association by literature curation

Genes (7):
- TRPM8 (transient receptor potential cation channel subfamily M member 8)
- BTBD9 (BTB domain containing 9)
- TRPA1 (transient receptor potential cation channel subfamily A member 1)
- ADRA2A (adrenoceptor alpha 2A)
- TRPM3 (transient receptor potential cation channel subfamily M member 3)
- TRPV1 (transient receptor potential cation channel subfamily V member 1)
- KCNK4 (potassium two pore domain channel subfamily K member 4)

Gene set: sensory perception of temperature stimulus
The series of events required for an organism to receive a sensory temperature stimulus, convert it to a molecular signal, and recognize and characterize the signal. This is a neurological process. (Gene Ontology, GO_0050951)
Link: http://amigo.geneontology.org/amigo/term/GO:0050951
